Organism: Homo sapiens
Source: GenCC gene-disease validity submissions

Genes (1):
- SBF2 (SET binding factor 2): strong (autosomal recessive, Ambry Genetics); definitive (autosomal recessive, ClinGen) PMID:12687498 PMID:15304601; strong (autosomal recessive, Labcorp Genetics (formerly Invitae)) PMID:12687498 PMID:17855448; supportive (autosomal recessive, Orphanet) PMID:20301641; 2 more

Disease: Charcot-Marie-Tooth disease type 4B2
Identifier: MONDO:0011475
